Curated Gene Ontology annotations of one organism
Evidence codes: EXP inferred from experiment

extracellular region (cellular component, GO:0005576)
- RxLR24 (RxLR effector protein 24): located in, EXP PMID:29671919

host cell endomembrane system (cellular component, GO:0033645)
- RxLR24: located in, EXP PMID:29671919

host cell plasma membrane (cellular component, GO:0020002)
- RxLR24: located in, EXP PMID:29671919

Organism: Phytophthora brassicae
